Organism: Canis lupus familiaris
Source: Gene Ontology annotations
Aspect: biological process
Evidence codes: IBA biological aspect of ancestor; IEA electronic annotation

Genes annotated directly (1):
- PI4KA (phosphatidylinositol 4-kinase alpha): involved in, IEA; IBA

Genes annotated directly: involved in, IEA (29):
SOCS4 PIK3C3 SOCS7 PIK3R1 PIK3CA CISH LOC100856339 PIK3CD IMPA2 PIP4K2C IMPA1 SOCS3 PIK3R2 PIK3C2A SOCS2 PIK3C2B PI4K2A TTC7A PIK3CB PI4KB PIK3CG PIP5K1C A0A8I3NLZ1 PIK3C2G SOCS5
EFR3B TTC7B SOCS6 TMEM150A

Genes annotated directly: involved in, IBA; IEA (14):
- HYCC1 (hyccin PI4KA lipid kinase complex subunit 1)
- HYCC2 (hyccin PI4KA lipid kinase complex subunit 2)
- IP6K1 (inositol hexakisphosphate kinase 1)
- IP6K2 (inositol hexakisphosphate kinase 2)
- IP6K3 (inositol hexakisphosphate kinase 3)
- ITPKA (inositol-trisphosphate 3-kinase A)
- ITPKB (inositol-trisphosphate 3-kinase B)
- ITPKC (inositol-trisphosphate 3-kinase C)
- PI4K2B (phosphatidylinositol 4-kinase type 2 beta)
- PIP4K2A (phosphatidylinositol-5-phosphate 4-kinase type 2 alpha)
- PIP4K2B (phosphatidylinositol-5-phosphate 4-kinase type 2 beta)
- PIP5K1A (phosphatidylinositol-4-phosphate 5-kinase type 1 alpha)
- PIP5K1B (phosphatidylinositol-4-phosphate 5-kinase type 1 beta)
- PIP5KL1 (phosphatidylinositol-4-phosphate 5-kinase like 1)

Further genes annotated to more specific terms (8):
ATG14, ATM, FIG4, INPP4A, INPP4B, PIK3R4, PITPNC1, UVRAG

GO term: phosphatidylinositol phosphate biosynthetic process
The chemical reactions and pathways resulting in the formation of phosphatidylinositol phosphate.
Identifier: GO:0046854
Synonyms: phosphatidylinositol phosphate biosynthesis; PIP biosynthesis; PtdInsP biosynthesis
Parent terms: is a glycerophospholipid biosynthetic process
Child terms with annotated genes: phosphatidylinositol-3-phosphate biosynthetic process (15); 1-phosphatidyl-1D-myo-inositol 4,5-bisphosphate biosynthetic process (3)
